small-subunit processome
Drosophila melanogaster, Gene Ontology annotations

A large ribonucleoprotein complex that is an early preribosomal complex. In S. cerevisiae, it has a size of 80S and consists of the 35S pre-rRNA, early-associating ribosomal proteins most of which are part of the small ribosomal subunit, the U3 snoRNA and associated proteins.

Identifier: GO:0032040
Synonyms: small subunit processome; SSU processome
Parent terms: is a preribosome; is a nuclear protein-containing complex; part of nucleolus
Aspect: cellular component
Evidence codes: IBA biological aspect of ancestor; IEA electronic annotation; ISS sequence or structural similarity

Genes annotated directly (4):
- CG11920 (uncharacterized protein): part of, IBA; IEA
- CG1671 (uncharacterized protein): part of, IEA
- CG7728 (uncharacterized protein): part of, IBA; IEA
- l(2)05287 (lethal (2) 05287): part of, IEA

Genes annotated directly: part of, IBA (23):
CG7246, CG4554, CG10909, Fib, dbe, Aatf, l(2)34Fd, CG12325, Sas10, hoip, CG13097, CG11030, CG2260, l(3)72Dn, CG8064, RpS7, CG4866, U3-55K, CG7275, CG2875, Rrp5, wcd, CG3735

Genes annotated directly: part of, ISS (6):
- CG11837 (uncharacterized protein)
- RpS12 (Ribosomal protein S12)
- RpS27A (Ribosomal protein S27A)
- RpS6 (Ribosomal protein S6)
- RpS8 (Ribosomal protein S8)
- RpS9 (Ribosomal protein S9)

Genes annotated directly: part of, ISS; IBA (6):
- CG3527 (uncharacterized protein)
- l(1)G0020 (lethal (1) G0020)
- l(2)k09022 (lethal (2) k09022)
- Mat89Ba (Maternal transcript 89Ba)
- RpS13 (Ribosomal protein S13)
- Rtc1 (Rtc1)

Genes annotated directly: part of, IEA; IBA (8):
Bka, CG12301, CG17652, CG1789, CG9799, l(3)07882, nop5, Nop56
